Gene set: GOBP_NEGATIVE_REGULATION_OF_BONE_REMODELING
Species: Mus musculus
Database: MSigDB 2026.2.Mm, GO biological process
Description: negative regulation of bone remodeling
Exact source: GO:0046851

Members (24):
Tnfrsf11b, Calca, Inpp5d, Cd38, Cyp19a1, Dusp18, Hamp, Vegfa, Gm28040, Cartpt, Gpr137b, Tmem119, Ceacam1, Fshr, Cldn18, Csk, Grem1, P2rx7, Kiss1r, Sfrp1, Iapp, Ubash3b, Il6, Gpr137
